# lipid droplet

Organism: Danio rerio
Source: Gene Ontology annotations
Aspect: cellular component
Evidence codes: IBA biological aspect of ancestor; IEA electronic annotation; ISS sequence or structural similarity

An intracellular non-membrane-bounded organelle comprising a matrix of coalesced lipids surrounded by a phospholipid monolayer. May include associated proteins.

Genes annotated directly (1):
- dhrsx (dehydrogenase/reductase X-linked): is active in, ISS | located in, ISS; IEA

Genes annotated directly: located in, ISS; IEA (8):
- lpcat2 (lysophosphatidylcholine acyltransferase 2)
- aup1 (AUP1 lipid droplet regulating VLDL assembly factor)
- traf6 (TNF receptor-associated factor 6)
- rab18b (RAB18B, member RAS oncogene family)
- lpcat1 (lysophosphatidylcholine acyltransferase 1)
- rnf213a (ring finger protein 213a)
- zgc:112052 (zgc:112052)
- dgat2 (diacylglycerol O-acyltransferase 2)

Genes annotated directly: is active in, IBA | located in, IEA (4):
abhd5b, plin1, plin3, zgc:77486

Genes annotated directly: is active in, IBA (8):
- abhd4 (abhydrolase domain containing 4, N-acyl phospholipase B)
- acsl3a (acyl-CoA synthetase long chain family member 3a)
- cideb (cell death inducing DFFA like effector b)
- rdh10b (retinol dehydrogenase 10b)
- rdh20 (retinol dehydrogenase 20)
- sdr16c5a (short chain dehydrogenase/reductase family 16C, member 5a)
- si:ch211-11n16.2 (si:ch211-11n16.2)
- zfyve1 (zinc finger, FYVE domain containing 1)

Genes annotated directly: located in, IEA (14):
abhd5a, aifm2, dlc1, gbf1, lipea, lipeb, lmln, nsdhl, rnf213b, rsad2, smpd1, stard13a, stard13b, taok3a

Identifier: GO:0005811
Synonyms: adiposome; lipid body; lipid particle
Parent terms: is a intracellular membraneless organelle
